microRNA set: muscle hypertrophy (GO:0014896)
Species: Rattus norvegicus
Database: miEAA, GO Annotations indirect mature

microRNAs (3):
rno-miR-320-3p, rno-miR-206-3p, rno-miR-1-3p
